Gene-disease associations from all sources, text mining included, DisGeNET
Organism: Homo sapiens

Mandibular enlargement: SH3BP2
Mandibular hyperostosis: AKT1
Mandibular pain: SCN9A, CDC73
Mandibular retrognathism: MATN1, MYO1H
Mandibulofacial dysostosis, Treacher Collins type, autosomal recessive: POLR1C, OSGEP
Manganese deficiency: SLC39A8
Mange, Sarcoptic: ALB, PPA1
Mania acute: BDNF, MMP9
Manic behavior: GRN, TPH2
Manic mood: CCK, HSPA4, STAB1, SHANK3
Manic psychosis: NRG1
Manifest vertical squint: CHN1
Manifest-latent nystagmus: PAX6
Mannerism: CCL11, SLC6A4
Mannosidase Deficiency Diseases: MAN2B1
Mantleoma: VIM, KRT20, C17orf97
Manz syndrome: CLDN16, CLDN19
Maple Syrup Urine Disease, Thiamine Responsive: DBT, BCAT2, BCKDHA, BCKDHB, PPM1K
Maple Syrup Urine Disease, Type IA: BCKDHA
Maple syrup urine disease, type 1A: BCKDHA
Maple syrup urine disease, type 1B: BCKDHB
Marasmus: LAMA2, PIGR, PTGS2
Marburg Virus Disease: STAT2, DDX39B, DDX39A, SLC7A9
Marche a Petit Pas: L1CAM, SOD1, MSL3, TTC19
Marcus Gunn phenomenon: KIF21A, KIF16B
Marden Walker like syndrome: SCARF2, CHST14
Marfan Syndrome Type II: FBN1, TGFBR2
Marfan Syndrome type 2: TGFBR2, FBLN2
Marfanoid hypermobility syndrome: FBN1
Marginal corneal dystrophy: CYP4V2
Marginal ulcer: EDN1, GAST, IL1B
Marginal zone lymphoma refractory: BTK, PIK3CD
Marie Unna Hereditary Hypotrichosis 1: HR
Marie Unna congenital hypotrichosis: HR, EPS8L3, CYLD, FABP12
Marinesco-Sjogren-like syndrome (MSLS): GBA2
Marked delay in bone age: ESR1, PEX6, LHX4
Marked muscular hypertrophy: FHL1, LIPE, PPARG, CIDEC
Markedly reduced food intake: GHSR
Marles Greenberg Persaud syndrome: FREM1, FREM2, FRAS1
Maroteaux-Lamy syndrome, mild form: ARSB
